Organism: Homo sapiens
Source: Harmonizome dataset GO Molecular Function Annotations 2015
Set type: molecular function

Genes (1475):
OR2A12, ADGRF5, TYRO3, GPR17, XCR1, ADGRF4, SERPINB3, OPN1SW, HTR2C, DMBT1, BMPR1B, OR5W2, GPR150, P2RY2, FGFR1, NR2F1, TLR8, OR5AS1, HRH1, OR7E24, GYPA, OR1E2, CELSR2, CASS4, CD6,
MUSK, CD74, CHRM4, CCR6, ITGB7, CD5, GPR156, LRP12, TACR1, OR6T1, OR5H14, TRIM5, IL9R, OR9G1, GPR82, OR7A10, OR5F1, PRLR, AR, TRIM27, TAS2R30, OR5M3, SEMA3G, IL18R1, OR2A14,
ITGB2, GABRP, LTB4R2, GRM1, MERTK, GABBR1, GPR85, NR1H3, OR6C68, OR2L5, IL17RA, PLXNA1, TMPRSS5, OR5D18, TNFRSF25, HLA-DOA, OR56A4, ADGRL3, OR6C74, OR10V1, SSTR1, TFRC, GPR152, NTRK3, NRXN3,
ANTXR1, ESRRB, OR8K3, PRG4, OR2L13, CD47, IL5RA, ERBB3, OR10J3, IGF1R, CNTLN, GPR3, NKX3-1, OR52B4, MCHR2, TNFRSF10D, NR5A2, OR1L1, OR6C2, TAS1R2, CSF3R, OR4F15, OR6C6, TNFRSF14, CD46,
GRM7, OR2T35, NPTN, CLEC1B, LPAR4, RTN4R, OR8B4, PTTG1IP, OR2B11, OSMR, OR9A4, OR10G3, GRIN2B, TNFRSF18, IGSF6, GPR153, FGFR3, OGFRL1, HTR1F, ENPP1, ADGRD1, GPR87, ADGRD2, HNF4A, HTR6,
GPR20, KRT1, CALCR, HRH2, FCGR1BP, SDC4, TAS2R16, OR2G3, GABRE, EPOR, TMEM123, OR4F5, OR2AG1, LILRB1, GPR88, OR5K1, AMOT, GRID2, HRH4, OR7G2, OPRD1, OR9G4, CCR8, OR13G1, SLC52A1,
TAS2R13, GRIK1, RXRA, SCARF2, GP1BB, PLXNB1, MCHR1, OR11L1, CHRNA4, SEMA3A, LRPAP1, SEMA4F, OR10A3, OR56A5, OR4N5, ADGRB1, OR6X1, LPAR5, OR8S1, TGFBR3, P2RX3, MRGPRX4, TMIGD2, OR10H2, OR9K2,
BTLA, ANTXRL, MRGPRD, ADRA1B, OR10H1, UNC5C, GPR142, OR5J2, NPFFR1, ADORA2A, OR51G1, PTPN6, MPL, GHR, OR7G3, CHRNA3, RXFP4, OR5M10, OR10J1, OR2M3, CD3G, PAQR5, GALR2, OR2C1, OR5L2,
GABRG3, P2RY6, OR5I1, DDR1, RORA, DRD3, GABRQ, P2RY8, OLR1, TAAR2, SCARA5, OXTR, LRP1, OR51B4, OR4C46, FCER1G, ABCC9, PTPRS, IFNLR1, GLP1R, PLAUR, PTH1R, FZD2, ANXA9, P2RX2,
CD163L1, TRPV4, OR11H6, TAS2R38, IZUMO1R, P2RY10, OR6V1, GPR34, PLXNA3, HCAR2, OR14I1, TGFBR2, VLDLR, OR6B3, NPY1R, CD244, GPR183, NEO1, OPRM1, PTPRM, OR51E2, OR1K1, CD27, OR2B6, THRA,
CLEC1A, LILRA2, PTPRN2, ADGRF3, OR52J3, SEMA3C, SLC1A5, GPR83, ITGAL, OR5B2, GRIK3, PAQR6, OR6P1, P2RX7, ADGRB2, SFRP1, OR13C4, EFNB3, PTGER2, ADCYAP1R1, EPHA8, OR10Q1, CRLF1, KIR2DL4, OR4C3,
GPR27, CD247, MED12, OR2T10, GPR174, ADGRE3, OR14A16, GPR32, OR1L4, NRP2, OR6C70, OR5H1, OR2T4, PKD1L3, OR10G7, OR1N1, OR51V1, OR51E1, IL13RA2, ICAM1, OR6B2, NPR1, OR6F1, MED24, FSHR,
OR4A15, FZD1, CCR2, OR5K4, MC4R, PTPRZ1, S1PR4, SEMA6A, OR1C1, PTGDR, EFEMP1, KCNH8, IL12RB1, OR52E6, CNR1, GABRA2, GRIN2C, OR8A1, SSTR4, CHRM2, ZNF219, TBXA2R, OR2W1, OR2F2, MED4,
OR2H2, TIE1, IL27RA, TNFRSF17, CHRM3, GPR50, PLXDC2, OR5B12, KCNH5, CNTFR, NPY5R, OR10A4, OR10Z1, GPR146, OR4K15, LRP5L, CSF2RA, OR6Q1, S1PR1, OR52N5, OR10G9, AOC1, OR13C3, GRIN3B, LRP8,
FZD10, FCGRT, FLT4, NR2E1, ASGR2, OR9Q2, OR10A5, NPBWR2, OR5M11, RGMB, FZD5, OR2S2, OR6C75, EVI2A, OR4C15, IFNGR1, OXGR1, GUCY1A1, TMPRSS13, GRIN3A, CMKLR2, OR5AP2, SEMA3B, OR52A5, AXL,
KDR, JMJD6, NISCH, IL23R, GUCY2F, ROBO2, TNFRSF1B, LTBP1, SLAMF9, LRP5, EPHB3, SEMA3E, SIGLEC8, NR4A1, NR4A3, FPR2, PTPRO, LEPR, OR52N1, OR5H6, PDGFRL, CHRNB4, TAAR6, OR4P4, EFEMP2,
OR1G1, OR6C76, OR6N1, ROS1, OR2W3, GPR68, ADIPOR1, CHRNA6, OR8U3, GPR135, OR52I2, OR4F17, IFNAR2, OR56A1, RORC, ITGB1, GPR18, TNFRSF13B, GPR25, KCNH1, OR13C8, PTPRF, OR51A2, ITGA2, GRM5,
OR6K2, ADRA2B, GABRB3, RET, OR2A25, TAAR8, SLAMF6, INSR, NR1I2, OR5T3, OR52B6, GPR65, FCN1, OR3A1, ADGRA3, KIR3DS1, MCC, IL4R, OR2V1, P2RX4, ABCC8, OR5D16, TNFRSF1A, CRIM1, CXCR4,
IL20RB, LILRA3, ACKR1, SSC4D, EPHB6, LANCL1, SEMA6B, OR4K13, AVPR2, LOXL2, GRIK4, OR8H2, ADGRG5, ENDOU, PTPRR, FGFR4, GHSR, MMD, GUCY2D, BRD8, EPHA1, LGR5, IL3RA, LY9, ALK,
NR5A1, OR2T3, FPR1, SSTR2, IL21R, MED30, LTK, OR2A5, TAS2R40, GABRR3, OR51B6, KLRD1, GPR149, PLXNC1, OR52I1, LOXL4, GPRC5C, MC3R, ACVR1, GPRC5B, CLEC4A, LOC102725035, RTN4RL2, GNRHR, OR5T2,
IL11RA, PTPRD, HTR2A, OR10H4, GPR37L1, LDLR, IL22RA2, NR1D2, TACR3, OR5B3, OR1L8, LILRA1, OR2AG2, OR5H2, PLXNB2, TSHR, OR4A16, OR10T2, OR1N2, ADRA2C, ADGRV1, EDNRA, P2RY12, NPSR1, MTNR1A,
FPR3, CRHR1, EPHA6, SMO, OR51F2, ABCA7, RRH, OR13D1, XPR1, CD79B, LRP1B, OR6A2, ERBB2, PTAFR, KLRF1, OR2M5, QRFPR, TM2D1, OR9I1, SSTR3, GPR171, PTK2B, GFRA1, GPR162, CD86,
IFNAR1, P2RY11, S1PR5, KIR2DL1, SIVA1, SBSPON, TAS1R3, TUB, HJV, PTCHD1, PTGIR, GABRG1, F2RL2, PPARA, LEF1, NCR2, SEMA6C, GPR119, FFAR3, OR7C2, MRGPRX2, OR4A5, RYK, GRIN1, GABRB2,
IL1RAPL2, ITGAV, OR4C6, OR11G2, EPHB2, ACE2, KIR2DL3, CLDN4, CR2, CD3E, MED13, PROKR2, GRM4, OPRK1, LILRB5, LILRB4, OR5M8, OR2M7, OR8G5, OR2M2, OR51S1, GPR63, IL6ST, SLAMF7, VIPR1,
IL17RE, ADGRB3, OR4D1, OR1A2, OR13C5, CXCL16, CXADR, GPR4, LGR4, OR52W1, DRD5, RXFP1, OR1A1, CD40, PTPRB, CXCR2, GRIN2A, OR5T1, S1PR3, GPR39, OR13C2, SEC63, MET, PROCR, IL33R,
CRY2, NGFR, CD163, ADIPOR2, TLR10, OR5A1, GABRA1, GABRD, NOTCH2, NECTIN2, HTR3E, PAQR9, TLR9, OR7C1, PROKR1, OR8B12, TNFRSF6B, HTR1D, VN1R4, OR2AT4, SEMA4C, PTCH2, ITGB4, HCAR3, HCRTR2,
OR13F1, GALR3, OR2AE1, PAX8, NR2F2, TNFRSF11B, FGFRL1, OR2D3, CD69, OR8D1, OR11H1, HLA-DOB, ADGRL1, TAPT1, PDGFRB, OR2G2, OR2T6, RAMP1, OR56B4, TAS2R19, F3, ADORA3, HLA-DQB2, FGFR2, OR8G1,
CD2, MRGPRX1, RGR, RAMP2, OR14J1, CXCR3, GPR12, OR52E4, OR7A17, OR2T2, TINAG, EPHA2, OR2T27, CD7, OR4S1, CMKLR1, PTGFR, ADGRE1, ADRA1D, CD300A, RTN4RL1, ITGB6, CX3CR1, TNPO3, OR1B1,
CXCR5, MC2R, FCER1A, ENG, IL2RG, MED17, F2R, NPY, PLXND1, AGTR2, EIF2D, OR5H15, CHRNB1, ADGRA2, OR2AP1, UTS2R, OR10A7, CHRNB2, SCARF1, NPC1L1, GIPR, OR10H5, CCR5, SIGMAR1, OR4N2,
HYAL1, KLRC2, OR1M1, OR10J5, MED1, OR2C3, MR1, OR7A5, IL1RAP, SEMA5A, IL1R2, MRGPRX3, ACKR4, GPR179, TMPRSS3, SFRP2, HTR1E, OR52K2, OR2A2, RGMA, P2RX6, OR10K2, ITPR2, RXRB, P2RY4,
OR4X2, HCAR1, OR6B1, SELENOS, PTCHD3, TAS2R43, TNFRSF19, IL18RAP, ROBO1, P2RY13, GABRA3, OR2L8, OPN5, TULP1, NTSR1, IL15RA, IL36R, OR2D2, OR51D1, ADGRF1, OR51G2, DRD1, CLEC2D, GP1BA, OR9A2,
GFRA4, OR51B2, OR1S1, CXCR6, GABRR2, RRBP1, MARCO, OR4K17, HLA-DQA2, MED16, OR4M2, TNFRSF10A, PAQR7, PGLYRP4, OR2B3, OR1E1, FFAR2, PTGER1, IGF2R, GRM3, KLRB1, ATRNL1, OR10C1, LTBP4, OR4K5,
SORCS2, STRA6, KLRC1, SORT1, OR5D14, CD44, VIPR2, GPR55, IL20RA, OR52N2, OR4D9, SEMA3F, GPR139, OR56B1, ABCA1, GPR33, VAC14, OR8B8, GPR160, SIGLEC7, HYAL3, SLAMF8, LYVE1, OR2B2, TAS2R20,
NR4A2, BMPR2, IL1R1, OR8K1, OR8B2, OR10AG1, OR4X1, GLP2R, ADGRL4, CYSLTR2, CCR7, CRY1, OR6C1, OR51Q1, GPR101, GHRHR, CD300C, NR0B2, OR8B3, CCR3, ACKR5, OR5D13, OR4S2, TMPRSS2, BMPR1A,
OR2V2, RXRG, CHRNA1, CCR1, PTGER4, OR2T8, CD72, TPRA1, STAB2, GCGR, COLEC12, TAS2R1, FZD4, ADGRG1, MAS1L, ESR2, RXFP2, OR51A4, RXFP3, CNTNAP1, CRHR2, IL2RA, MSR1, PVR, TACR2,
TAAR5, TAS2R50, TAS2R60, SEC62, IL2RB, OR52H1, MLNR, AMHR2, GPR143, IL17RD, OR8H3, CD80, CCKBR, OR4F6, PGR, GRPR, IL17RC, SV2A, OR5L1, TNFRSF11A, OPRL1, THBD, KLRG1, OR2T33, CYSLTR1,
ITGA11, IL10RA, EPHA4, TAS2R39, OR10R2, CFI, ADRB1, TNFRSF8, RARG, OR6C3, CRCP, NLGN4Y, OR4M1, GPR15, HTR1B, MC5R, PLXNB3, LTB4R, NTSR2, F2RL3, OR2T1, HLA-DRA, OR10S1, GPA33, HTR2B,
OR51M1, GPR61, C5AR1, ADRA1A, MEGF8, ACVR2A, PAQR8, ADGRA1, CLEC4E, CLEC5A, VDR, GPR22, OR5K2, ADORA1, OR1L3, ATP6AP2, OR12D3, IL17RB, CLEC7A, DISP1, TAAR1, ADGRG3, OR2T34, CASR, OR4D5,
AGTRAP, OR6Y1, ESRRA, PKHD1, FOLR1, OR2T12, GPRC5A, KIR2DS1, CTSH, OR11H12, CNR2, GPR132, LHCGR, ILDR1, THRB, NECTIN1, OR8J1, F2RL1, TLR6, OR2K2, OR2T5, TAS2R4, OR2L2, MS4A2, CD33,
GABRA5, PTPRU, PRSS12, OR6C65, CD5L, NR2C2, CD36, TAS2R14, OR2J2, FZD9, GABRA6, PGLYRP3, OR52M1, GFRA2, OR1J2, OR2L3, OR5C1, HYAL2, RARB, ENPP3, GPR6, OR5V1, GPR26, CSF1R, NR2F6,
OR7G1, DAG1, OR5P2, CHRNG, ACVR1B, OR10H3, OR8D2, CD3D, ROBO4, FFAR1, PDGFRA, TAS2R3, CELSR1, OR11H4, FLT3, GPR45, HTR3D, OR2AK2, OR9Q1, VN1R1, SCARB1, OPN3, IL12RB2, SLC20A2, LGR6,
OR12D2, CHRNA5, CUL5, OR13C9, BDKRB2, OR6K3, OR2W5, GPR62, GPR52, NR6A1, UNC13B, PTCHD4, ITGB5, TGFBR1, GRIA1, OR5M9, INSRR, EDNRB, EPHA5, OR56A3, OR10A2, IFNGR2, GPR75, LPAR3, EBP,
PPARG, ROR2, TNFRSF10B, DNER, RARA, FLT1, HPGD, LPAR6, OR2Y1, MRGPRG, OR14C36, OR2M4, ACKR2, NPBWR1, AGTR1, TLR3, RNF139, SUSD2, HTR4, NRXN1, NOTCH1, TLR4, NPR2, IL10RB, ITGB3,
HTR3A, OR11A1, OR4B1, OR4C16, ROR1, ADRB2, OR4Q3, CLDN3, CCKAR, GRIK2, EGFR, NLGN3, LGALS3BP, CD48, TAS1R1, SSTR5, PAQR4, NLGN2, SEMA4A, TLR7, TRPV1, OR4D6, OR2H1, S1PR2, OR3A2,
RHO, IL12B, SEMA7A, MST1R, GRIK5, GPR37, ACVR2B, IGSF1, OR1J4, BDKRB1, CD79A, NTRK1, TSPO, OR2G6, OR6S1, HHIPL1, GUCY1B1, OR7D4, FRZB, ITGAX, SCARA3, OR52E2, ELOVL4, ENPP2, OR13J1,
SEMA6D, CD160, TNFRSF9, SEMA4G, GPR151, GPR158, NR3C1, DERL1, CCRL2, TREM1, P2RY1, TAS2R5, CLEC4M, C3AR1, OR4F4, NMUR2, THRAP3, OR10A6, SCTR, DPP4, ADGRF2P, ZP2, RPSA, TAS2R41, CCR9,
OR10G8, OR6C4, GRM6, ITGB8, GP6, OR5M1, CD55, NR1H4, HRH3, PTPRK, OR2A4, OR4C11, EPHB4, TAAR9, OR10X1, ANTXR2, TAS2R9, INTS6, ADGRL2, CELSR3, OR52K1, OXER1, PLXDC1, NR2C1, GRM2,
DRD4, GPBAR1, OR2F1, DDR2, ADGRG6, EDA2R, OR10G4, NLGN1, OR8K5, TINAGL1, GABRA4, TREM2, ITPR3, ACKR3, ADGRE5, ADGRG7, KCNH2, SFRP4, OR13A1, FFAR4, HNF4G, CHRNE, OR10W1, GPR148, EPHB1,
OR1S2, CD28, TEK, GABBR2, ADORA2B, LIFR, LRP6, P2RX1, OR8H1, OR4C12, GRIN2D, LY96, GPR19, BRS3, OR13H1, EPHA10, OR52A1, AVPR1A, OR1D2, CHRM1, CD1D, OR6K6, TAS2R7, HTR7, KCNH3,
CXCR1, EBI3, OR7D2, OR5AU1, LAG3, HTR3B, OR5A2, FZD7, CR1, CSF2RB, BCAM, CD84, P2RX5, SLC52A2, TLR2, IL7R, ACVRL1, GPR21, OR1D5, OR1F1, PPARD, GPR35, PLXNA4, F2, BTN1A1,
CD8B, OR2T29, OR52E8, MRGPRF, SLC20A1, TNFRSF10C, GABRR1, GRM8, MED14, OR5B17, PGLYRP2, OR5B21, OR10AD1, MRGPRE, TLR5, M6PR, PRLHR, OR10K1, GRIA4, TACSTD2, DAB2, KISS1R, TFR2, OR1I1, TRHR,
OR52L1, OR8I2, SLC22A17, TMPRSS4, STAB1, DRD2, PKD2L1, CD4, ADGRG2, CCR4, VN1R5, IL6R, DISP3, ITPR1, GPER1, KIT, OR51T1, SELE, MAS1, OR4D10, OR5K3, NFAM1, OR10P1, GPRC6A, OR4L1,
GPR173, EFNA3, ADGRE2, GABRG2, ESRRG, TAS2R10, LPAR2, PGRMC2, SEMA3D, FKBP3, HCRTR1, SSC5D, OR52R1, ANPEP, GPR157, B9D1, GNAT3, OR5AR1, SEMA4D, TAS2R46, PTPRC, PIGR, NLGN4X, HLA-DPA1, CHRNA2,
CHRM5, OR4A47, TLR1, LOXL3, KLRC3, EPHA3, AGER, PTGDR2, INPP5K, SLAMF1, VTN, FZD6, GPR78, HTR3C, OR11H2, OR6N2, OR51I1, VN1R2, OGFR, APLNR, OR4K2, NMUR1, FZD8, CUBN, PGBD1,
KIR3DL1, FCGR2C, OR52B2, OR5AK2, OR4F21, EFNA4, SCARB2, ATRN, GRIA2, TAS2R31, OR2T11, OR8D4, P2RY14, GABRB1, MTNR1B, GPR141, OR52N4, DCC, NR1I3, OR8U9, ADGRG4, NRP1, CD93, CCR10, MC1R,
CALCRL, NOTCH4, IL13RA1, TSPAN12, NLRP6, TAS2R8, FZD3, GPRC5D, NMBR, TMPRSS15, OR3A3, OR51I2, PTGER3, OR1Q1, TNFRSF4, OR5AN1, EPHA7, OR2J3, NR3C2, OR4D2, OR51A7, GALR1, OR8U1, GRIA3, HTR5A,
GPR84, AVPR1B, RAMP3, OR52D1, OR4C13, NPY2R, GPR176, OR51L1, NPC1, GPR161, ASGR1, ERBB4, PLXNA2, HLA-DQB1, LPAR1, AMFR, IL22RA1, PKHD1L1, C5AR2, OR4D11, SFRP5, FAS, HTR1A, GNAT2, EDAR,
KRT17, PTPRG, SORL1, ESR1, OR1L6, NR2E3, SEMA5B, TREML2, IL31RA, PTCH1, ACVR1C, OR1J1, ADRA2A, NR1H2, CD8A, HLA-DRB3, TRAM1, NR1D1, GFRA3, KCNH4, GPR31, ADRB3, PTPRA, OR4K14, OR4K1,
NPR3, HAVCR1, ARNT, OR5AC2, NPFFR2, APOBR, OR8J3, CD14, OR2Z1, MRC1, OR5P3, OR6M1, NTRK2, OR51B5, LRRN2, GRID1, PTPRE, SUCNR1, SORCS3, PTH2R, PGLYRP1, NR0B1, OPN4, PAQR3, SORCS1

Gene set: receptor activity
Combining with an extracellular or intracellular messenger to initiate a change in cell activity. (Gene Ontology, GO_0004872)
Link: http://amigo.geneontology.org/amigo/term/GO:0004872
